Organism: Homo sapiens
Source: Enrichr library PFOCR Pathways 2023
Set type: genes read from a pathway figure of a published paper
Resource: https://pfocr.wikipathways.org/

Genes (15):
ATF2, ATF4, ATF6, EIF2A, EIF2AK1, EIF2AK2, EIF2AK3, EIF2AK4, HSPA5, JUN, PPP1R15A, PPP1R15B, STAT3, TRAF2, XBP1

Gene list: PMC4617547 F1
Study: PMC4617547
